A4-Fuk
Homo sapiens, Harmonizome dataset GDSC Cell Line Gene Expression Profiles

Set type: cell line
Association: gene-cell line associations by differential expression of gene across cell lines
Measurement: gene expression by microarray

High expression (422):
CNPY2, AMPD1, GRWD1, TEX14, MFNG, TKTL1, CTNS, KDELR1, CHPF2, TSPAN32, ITM2C, SPATS2, PLAC1, UGT2A1, ABHD14A, LTK, IGFLR1, VPS33A, SIGIRR, LZTFL1, PA2G4, ATAD3A, FKBP11, ATP13A1, TREML2,
CD320, PLAAT2, CYB561D2, NOMO2, B4GALT3, EHBP1L1, SRPRB, SRM, CHST12, CD38, MOGS, LAG3, APH1A, DDN, SPAM1, TMC6, TMEM147, ACTL8, IRF4, CD4, MTRR, PPIB, SND1-IT1, SEC61A1, INTS5,
LIME1, FNDC8, LILRB1, LDLRAP1, SND1, APOBEC3C, GAA, TTLL5, BUD23, NPRL2, KIR3DX1, GPRC5D, MGAT1, SYNGR2, BAZ2A, IGLV6-57, TMBIM6, NAT8B, RAB35, ZNF212, CASP10, TSHR, RPN2, ADSL, ERN1,
UBP1, TMED9, ISG20, PRSS21, IFNAR2, TAPBPL, SSR2, PGGHG, DDOST, LMAN2, OTOR, IGHM, ALG3, TAS2R14, CCNT1, ERGIC2, SIL1, CTTNBP2NL, TPSG1, KRAS, CMA1, MAGEB1, CXCR3, CTAG2, ITGB7,
NSUN5, DNAAF1, IGLC2, SCTR, RPN1, CORO7, P4HTM, SOHLH2, IFRD2, PDIA4, AGK, MYBPC2, MANEA, ADPGK, BMP8B, CALCOCO1, GLRA2, ARHGEF15, RPRD2, GP9, ARF3, ASB8, UTP3, SELPLG, VKORC1,
RAB36, SEMA3G, DNASE2, PSPN, PPOX, SNU13, P2RX1, ARID3B, GTPBP1, LILRB4, MBTPS1, USP19, RNF122, CLEC3B, CCR10, NUP210, EIF3G, ZNF276, NSUN5P1, MAGEB3, TREX1, RSPH14, OS9, ZNF394, PLA2G2D,
LILRA2, SGTA, IVD, TXNDC5, MGC40069, TIMM8B, PIK3CG, GCN1, RAB11B, SGSH, AAAS, CTSS, RUVBL2, LAMB4, SPCS3, ALDOAP2, CBX6, OXCT2, DKK4, COPE, UCP3, RPL29, SPCS1, TPST2, SEMG2,
ERP44, GZMH, ATG4A, H1-6, PRPF3, MYO15A, FGF22, AGAP2, GLT8D1, ANAPC5, MEF2D, ATP1B4, TAPBP, TBX21, CYBA, STAT6, EMC1, ZNF747, TTTY1, NDUFA13, FXN, INHBE, PDE4A, OGFOD2, RPE65,
TEX12, PAGE1, RRP9, XPNPEP1, DDX56, KRT84, AGA, MATN1, BCKDHA, SHMT2, CTRL, RASSF1, H2AC14, PCBP2, PNMA3, SLC2A11, IL6R, EEF1AKMT3, FASTK, DNAJB9, WNT11, FBXO24, G6PC3, TENT5C, FKBP2,
SEMA6C, FAM86C1P, LGMN, LY6E, LRPAP1, LPA, MOG, HAO2, PPP4R4, NFKBIB, GGA1, MCL1, BRINP3, FBXO46, ICAM2, NPY6RP, SIGMAR1, SF3B5, IFNA21, EPX, ZGPAT, RPL32, PHB2, IL2RB, HBD,
PAGE4, HCRTR2, IFNA1, RABAC1, MASP2, P4HB, GRK6, ACADVL, MGAT2, SH3BP1, CDK4, OR7C1, ZBTB39, CCN4, LMAN1L, PRKCSH, MCRS1, LOC644450, ZFTRAF1, BST2, SLC12A9, RRP12, CACNG5, EXOSC4, SSR4,
CRY2, ITFG2, EDEM2, GRM3, CIDEB, SPN, IL27RA, TEP1, MARS1, IL10, TMEM109, ABCD2, TNN, RHBDD3, SLC66A3, COL9A1, TNFRSF17, INTS11, YIPF2, CCR9, OSBPL7, ZNHIT1, ARID5A, KCNG2, ATP1A2,
GYG1, THPO, EIF3B, TAB1, SEC11A, PDIA5, ADPRH, RAF1, PRPS1, VOPP1, DPM3, GPAA1, CAMKK2, UBE2G1, AUP1, EFNA2, HTR7P1, PREB, C8B, NAGPA, LETMD1, DDX49, TARBP2, TEX261, IGKC,
IMPDH1, RRP8, KIF21B, NSUN5P2, CENPT, MAN2B1, NCR1, CHPF, STIMATE, REXO4, G6PC1, SLC61A1, GOLPH3L, PCDH17, FLCN, CNPY3, SMARCC2, ENSA, SLC4A5, CHRNA10, COASY, WDR18, RPL15, TAOK1, KCNIP1,
JCHAIN, PPP1R3A, RPAP1, SNAPC4, RYR1, SNX9, ARHGAP45, DPM2, TUFM, BLK, ADGRE5, AP5Z1, CCDC82, ARMC6, RPUSD2, SHQ1, CXXC4, CD28, PMPCA, SREBF2, SULT2A1, DDX17, GSPT1, MPST, PMS2P1,
FGR, B3GAT3, KLF2, H3C6, SEC13, DPPA4, ETNK1, NCDN, KCNJ1, TM7SF2, BPI, HYOU1, TECTA, SCAMP3, YIPF3, ZMYND10, STATH, UGT1A10, GLB1, MED26, MYH11, PRKD2, INPP4A, MAGEB2, RNPEPL1,
NTN3, SREBF1, CRISP3, VPS37B, SETD5, PARP3, NPFFR1, SS18L2, POLR1B, ASPN, ZNF197, EIF2B5, C3AR1, ZNF282, MAGEH1, SLC2A5, FGF6, SRPRA, IDUA, PLAAT4, SMPD1, IL12B

Low expression (121):
KLF6 FBXL5 SCML2 NPEPPS NDUFA6 CWC25 PEX13 LUZP1 CYP3A4 TMOD3 SCYL2 MFHAS1 FEM1C DYNC1LI2 PCBD1 GLE1 STK3 RIT1 SLC25A28 ZCCHC2 GCC1 DCLRE1B TEAD1 CCNG2 MLPH
FBXO34 CYB5B ARHGAP17 DEK BRD3 MAPK1 RALGPS1 PITPNM1 TAF2 SPIDR LSM14B ZFAND6 ATP6V1H CALB2 GCLM PRMT2 UBE2L3 CSNK1G3 ZMAT3 MDM2 SFT2D2 ATG14 MERTK TLCD3A USP6NL
SDCBP LIN7C PPP2CB LCMT2 BRWD1 MOB4 ARMC9 MORC3 TCF12 CAPRIN2 HNRNPH3 FAN1 AMZ2 ARL6IP1 RNF6 CYP3A5 ZNF571 SRP9 SERINC1 SIGLEC15 SGPL1 RAB9A ZNF230 PRKAR1A TAB2
DYNC2LI1 ZNF586 DYRK2 LRP2 DYNC1I2 KIF5B SPG11 ZMYM1 NR2C1 YWHAZ STXBP3 MBP MARCHF5 SNN PPCS IFNA14 FPR1 SPTLC1 PRKAB2 BMAL1 CUL3 HNRNPH2 SCP2 TAF6L KCTD9
ST7L GP5 IMPA1 PACSIN2 MIA3 TSN KIAA1217 ADNP ZNHIT3 DCP2 MARCHF3 USP46 ZBTB10 NEUROD4 RAB29 OXNAD1 SNAP29 CCNT2 RIC8B APAF1 RIOK2
